Organism: Homo sapiens
Source: Harmonizome dataset GeneRIF Biological Term Annotations
Set type: biological term
Association: gene-biological term associations from literature-supported statements describing functions of genes
Measurement: association by literature curation

Genes (47):
CD47, AVPR1A, SLCO1B1, CSF1, TTR, ELP1, CD34, CHGA, GATA3, TNFRSF18, MYC, POLG, FCGR2A, KIR3DL2, PLA2G2A, FCER1A, VEGFA, IGL, CTLA4, ELN, IGKC, GPC3, LILRB4, IGF1R, ABCB1,
VDR, HMGB1, FOXP2, NPM1, MAPK14, SLC19A1, MBP, HLA-A, SLC34A2, CFH, SLCO1B3, KITLG, TBX21, KIR2DL2, HLA-B, NFKB1, BCL2, HLA-DRB5, PRNP, CCL18, IL6, CETP

Set: humanized
